Organism: Drosophila melanogaster
Source: Gene Ontology annotations
Aspect: biological process
Evidence codes: IBA biological aspect of ancestor

Genes annotated directly (1):
- DNAlig1 (DNA ligase 1): involved in, IBA

GO term: Okazaki fragment processing involved in mitotic DNA replication
Any DNA replication, Okazaki fragment processing that is involved in mitotic cell cycle DNA replication.
Identifier: GO:1903461
Synonyms: DNA replication, Okazaki fragment processing involved in DNA replication involved in S phase involved in mitotic cell cycle; DNA replication, Okazaki fragment processing involved in DNA replication involved in S-phase involved in mitotic cell cycle; DNA replication, Okazaki fragment processing involved in mitotic nuclear cell cycle DNA replication
Parent terms: is a DNA replication, Okazaki fragment processing; is a mitotic cell cycle process; part of mitotic DNA replication
